Organism: Homo sapiens
Source: Harmonizome dataset CCLE Cell Line Gene Mutation Profiles
Set type: cell line
Association: gene-cell line associations by mutation of gene in cell line
Measurement: gene mutation by hybrid capture sequencing

Genes (131):
KDM5A, TPPP, SKP2, CDC42BPA, YES1, CPAMD8, SMURF2, MAP3K1, NGF, NPR1, ITPR1, GRIA3, PCM1, SLC14A1, CDC42BPG, MDM4, DFFB, SORL1, EDNRB, RUNX1T1, NR3C1, LRRK2, DDX10, ETV1, ATM,
MAP3K6, STK31, TFR2, PIK3C3, NEK3, GUCY2C, MAPK3, APAF1, VPS13B, CASK, DIP2C, MAML3, NCAPD3, EIF4E, PAX3, MARK2, NCAM1, ATRX, TRPS1, FHIT, PDE4DIP, WIF1, MTMR11, PI4KB, PGR,
MAPKAPK3, PLEKHA5, TNFRSF12A, PRKDC, NOTCH1, AR, NCOA2, OBSCN, UNC13C, RPGRIP1, TRIM33, FLCN, FN1, PXK, NUMA1, TFDP1, ALPK2, CNTN6, TPO, GRIN2A, ALPK1, PCDH15, SMARCA4, TMEM123, MYH11,
BTG1, DCLK1, DSTYK, ASPH, DBN1, CHD1, TLK1, NCOA3, GLI3, TRIP11, PDGFRA, PIK3R1, ADGRG4, NLRP3, CEP43, NR1H2, LRP2, PEX5L, GRIN2B, STAT5A, DGKB, NRK, CREB3L2, DYRK4, RASGRF1,
TP53, MAPK11, MAF, MAP3K14, VEGFC, ABL2, TTN, ERCC6, MEF2A, NOTCH4, EPS15, NFIA, PTCH2, AKAP12, ITPR2, MYB, ILK, KLK7, BRD2, CLTCL1, NPM1, DDR2, NOTCH2, WDHD1, CACNB2,
RPS6KL1, FGFR3, CYLD, CSMD3, KTN1, TAF1L

Set: HCC366
